Organism: Saccharomyces cerevisiae S288C
Source: Saccharomyces Genome Database phenotype annotations (part 3 of 3)

Genes whose perturbation gives this phenotype, continued:
- TUL1: overexpression, systematic mutation set, UV (80J/m2), exacerbates toxicity PMID:27693355
- RSC2: null, classical genetics, 40 J/m2 PMID:22638582
- MMS4: null, homozygous diploid, systematic mutation set, UV irradiation (200 J/m2) PMID:12077312; null, homozygous diploid, competitive growth, sensitive to both UVB and UVC irradiation PMID:11606770
- TOP1: overexpression, systematic mutation set, UV (80J/m2), exacerbates toxicity PMID:27693355
- MDM20: null, homozygous diploid, competitive growth, UV irradiation (288 J/cm2) PMID:16738548; null, homozygous diploid, competitive growth, moderate sensitivity, two relative fitness ratios below 0.92 PMID:12149442
- KAP123: overexpression, systematic mutation set, UV (80J/m2), exacerbates toxicity PMID:27693355
- SIA1: null, homozygous diploid, competitive growth, weak sensitivity, one relative fitness ratio below 0.92 PMID:12149442
- VPS8 (CORVET complex membrane-binding subunit VPS8): null, homozygous diploid, competitive growth, moderate sensitivity, two relative fitness ratios below 0.92 PMID:12149442
- ISF1: overexpression, systematic mutation set, UV (80J/m2), exacerbates toxicity PMID:27693355
- TPK3: overexpression, systematic mutation set, UV (80J/m2), exacerbates toxicity PMID:27693355
- HSP82: overexpression, classical genetics PMID:27307581; reduction of function, classical genetics PMID:38705392
- FES1: null, systematic mutation set, UV irradiation (254 nm) PMID:15469827
- POS5: null, systematic mutation set, UV irradiation (254 nm) PMID:15469827
- MRPS17: null, homozygous diploid, competitive growth, weak sensitivity, one relative fitness ratio below 0.92 PMID:12149442
- NEM1: null, systematic mutation set, UV irradiation (254 nm) PMID:15469827
- TFB2: unspecified, classical genetics, UV irradiation (10 J/m2, 30 J/m2), 10-fold more sensitive than wild-type PMID:9235928
- YAR030C: null, homozygous diploid, competitive growth, moderate sensitivity, two relative fitness ratios below 0.92 PMID:12149442
- RAD3: reduction of function, classical genetics PMID:339064; reduction of function, homozygous diploid, UV (<10J/m2) PMID:3897851; reduction of function, classical genetics PMID:80746; 10 more
- PRS3 (ribose phosphate diphosphokinase subunit PRS3): null, systematic mutation set, UV irradiation (254 nm) PMID:15469827
- DID4: null, homozygous diploid, competitive growth, high sensitivity, three or more relative fitness ratios below 0.92 PMID:12149442
- RAD1: reduction of function, classical genetics PMID:339064; reduction of function, classical genetics PMID:80746; reduction of function, heterozygous diploid PMID:6368317; 14 more
- MNN4: overexpression, systematic mutation set, UV (80J/m2), exacerbates toxicity PMID:27693355
- TIS11: overexpression, systematic mutation set, UV (80J/m2), exacerbates toxicity PMID:27693355
- ROM1: null, homozygous diploid, competitive growth, moderate sensitivity, two relative fitness ratios below 0.92 PMID:12149442
- MRX16: overexpression, systematic mutation set, UV (80J/m2), exacerbates toxicity PMID:27693355
- TDA9: overexpression, systematic mutation set, UV (80J/m2), exacerbates toxicity PMID:27693355
- VMA7: null, systematic mutation set, UV irradiation (254 nm) PMID:15469827
- RLM1: overexpression, systematic mutation set, UV (80J/m2), exacerbates toxicity PMID:27693355
- UBP15: null, homozygous diploid, competitive growth, high sensitivity, three or more relative fitness ratios below 0.92 PMID:12149442
- FUN14: null, homozygous diploid, competitive growth, weak sensitivity, one relative fitness ratio below 0.92 PMID:12149442
- ERG28: null, systematic mutation set, UV irradiation (254 nm) PMID:15469827
- BUD27: overexpression, systematic mutation set, UV (80J/m2), exacerbates toxicity PMID:27693355
- MMS1: null, homozygous diploid, competitive growth, UV irradiation (288 J/cm2) PMID:16738548
- ROY1: overexpression, systematic mutation set, UV (80J/m2), exacerbates toxicity PMID:27693355
- COQ4: overexpression, systematic mutation set, UV (80J/m2), exacerbates toxicity PMID:27693355
- TGL5 (triacylglycerol lipase): overexpression, systematic mutation set, UV (80J/m2), exacerbates toxicity PMID:27693355
- SSK22: overexpression, systematic mutation set, UV (80J/m2), exacerbates toxicity PMID:27693355
- SED5: overexpression, systematic mutation set, UV (80J/m2), exacerbates toxicity PMID:27693355
- HMS1: overexpression, systematic mutation set, UV (80J/m2), exacerbates toxicity PMID:27693355
- DNA2: conditional, classical genetics, UV (25J/m2) | permissive temperature (25°C), weak sensitivity at 25 J/m2 PMID:11452032
- STB4: null, homozygous diploid, competitive growth, weak sensitivity, one relative fitness ratio below 0.92 PMID:12149442
- YMD8: overexpression, systematic mutation set, UV (80J/m2), exacerbates toxicity PMID:27693355
- BOI2 (Boi2p): overexpression, systematic mutation set, UV (80J/m2), exacerbates toxicity PMID:27693355
- MSS1: null, homozygous diploid, competitive growth, moderate sensitivity, two relative fitness ratios below 0.92 PMID:12149442
- SNA4: overexpression, systematic mutation set, UV (80J/m2), exacerbates toxicity PMID:27693355
- YML082W: overexpression, systematic mutation set, UV (80J/m2), exacerbates toxicity PMID:27693355
- BIK1: overexpression, systematic mutation set, UV (80J/m2), exacerbates toxicity PMID:27693355
- ILV2: overexpression, systematic mutation set, UV (80J/m2), exacerbates toxicity PMID:27693355
- PRR2: overexpression, systematic mutation set, UV (80J/m2), exacerbates toxicity PMID:27693355
- YGK1: overexpression, systematic mutation set, UV (80J/m2), exacerbates toxicity PMID:27693355
- CDC4: overexpression, systematic mutation set, UV (80J/m2), exacerbates toxicity PMID:27693355
- SNF5: null, classical genetics PMID:16024655
- DUN1: null, homozygous diploid, competitive growth, sensitive to both UVB and UVC irradiation PMID:11606770; null, homozygous diploid, systematic mutation set, UV irradiation (100 J/m2), moderate growth defect PMID:16729036; null, heterozygous diploid, slight growth defect at all doses PMID:18245329; 1 more
- RPB4 (DNA-directed RNA polymerase II subunit RPB4): null, systematic mutation set, UV irradiation (254 nm) PMID:15469827
- NOC2: overexpression, systematic mutation set, UV (80J/m2), exacerbates toxicity PMID:27693355
- IKS1: overexpression, systematic mutation set, UV (80J/m2), exacerbates toxicity PMID:27693355
- REV1: null, homozygous diploid, competitive growth, high sensitivity, three or more relative fitness ratios below 0.92 PMID:12149442; null, classical genetics, UV (50J/m2) PMID:17689152; reduction of function, classical genetics, UV irradiation (30 J/m2) PMID:20159559
- CSC1: overexpression, systematic mutation set, UV (80J/m2), exacerbates toxicity PMID:27693355
- AIM4: null, systematic mutation set, UV irradiation (254 nm) PMID:15469827
- AIM17 (Aim17p): null, systematic mutation set, UV irradiation (254 nm) PMID:15469827
- RHO5: overexpression, systematic mutation set, UV (80J/m2), exacerbates toxicity PMID:27693355
- UBP3: overexpression, systematic mutation set, UV (80J/m2), exacerbates toxicity PMID:27693355
- WSS1: null, homozygous diploid, competitive growth, sensitive to both UVB and UVC irradiation PMID:11606770; null, homozygous diploid, competitive growth, UV irradiation (288 J/cm2) PMID:16738548; null, classical genetics, UV (5-100J/m2), hypersensitive based on survival rates; synergistic defect when combined with a ddi1 null PMID:31902667
- YUR1: overexpression, systematic mutation set, UV (80J/m2), exacerbates toxicity PMID:27693355
- FPS1: null, homozygous diploid, competitive growth, high sensitivity, three or more relative fitness ratios below 0.92 PMID:12149442
- YDL041W: null, homozygous diploid, competitive growth, UV irradiation (288 J/cm2) PMID:16738548
- ITT1: overexpression, systematic mutation set, UV (80J/m2), exacerbates toxicity PMID:27693355
- MDM12: null, homozygous diploid, competitive growth, weak sensitivity, one relative fitness ratio below 0.92 PMID:12149442
- CLU1: null, homozygous diploid, competitive growth, weak sensitivity, one relative fitness ratio below 0.92 PMID:12149442
- ELC1: null, classical genetics, 100 J/m2 PMID:16705154; null, homozygous diploid, competitive growth, high sensitivity, three or more relative fitness ratios below 0.92 PMID:12149442
- NSE1: conditional, classical genetics, permissive temperature (30°C) PMID:17923688; reduction of function, classical genetics PMID:29119272
- YOX1: overexpression, systematic mutation set, UV (80J/m2), exacerbates toxicity PMID:27693355
- UME1: null, homozygous diploid, competitive growth, high sensitivity, three or more relative fitness ratios below 0.92 PMID:12149442
- CLB6: overexpression, systematic mutation set, UV (80J/m2), exacerbates toxicity PMID:27693355
- MTM1: overexpression, systematic mutation set, UV (80J/m2), exacerbates toxicity PMID:27693355
- SNT1: overexpression, systematic mutation set, UV (80J/m2), exacerbates toxicity PMID:27693355
- RPN11: conditional, classical genetics PMID:11157770; reduction of function, classical genetics PMID:11157770
- MCR1: null, homozygous diploid, competitive growth, moderate sensitivity, two relative fitness ratios below 0.92 PMID:12149442
- CMP2: null, homozygous diploid, competitive growth, weak sensitivity, one relative fitness ratio below 0.92 PMID:12149442
- THO2: null, homozygous diploid, systematic mutation set, UV irradiation (100 J/m2), moderate growth defect PMID:16729036
- CDC40: null, homozygous diploid, systematic mutation set, UV irradiation (100 J/m2), moderate growth defect PMID:16729036
- SLM2: overexpression, systematic mutation set, UV (80J/m2), exacerbates toxicity PMID:27693355
- RAD57: null, homozygous diploid, systematic mutation set, UV irradiation (200 J/m2) PMID:12077312; null, homozygous diploid, competitive growth, sensitive to both UVB and UVC irradiation PMID:11606770
- LRP1: null, classical genetics, defective in repair of UV-induced cyclobutane pyrimidine dimers PMID:15489286
- REV7: null, homozygous diploid, competitive growth, sensitive to both UVB and UVC irradiation PMID:11606770; null, classical genetics, UV (50J/m2) PMID:17689152
- CLB5: overexpression, systematic mutation set, UV (80J/m2), exacerbates toxicity PMID:27693355
- SMP1: overexpression, systematic mutation set, UV (80J/m2), exacerbates toxicity PMID:27693355
- NPR3: null, systematic mutation set, UV irradiation (254 nm) PMID:15469827
- RAD52: null, classical genetics PMID:9303323; reduction of function, classical genetics PMID:80746; null, classical genetics PMID:16024655; 3 more
- TBF1: overexpression, systematic mutation set, UV (80J/m2), exacerbates toxicity PMID:27693355
- IPT1 (inositolphosphotransferase): overexpression, systematic mutation set, UV (80J/m2), exacerbates toxicity PMID:27693355
- YLR235C: null, homozygous diploid, systematic mutation set, UV irradiation (100 J/m2), moderate growth defect PMID:16729036
- ECM22: overexpression, systematic mutation set, UV (80J/m2), exacerbates toxicity PMID:27693355
- REG1 (protein phosphatase regulator REG1): overexpression, systematic mutation set, UV (80J/m2), exacerbates toxicity PMID:27693355
- ASH1: overexpression, systematic mutation set, UV (80J/m2), exacerbates toxicity PMID:27693355
- CKB2: null, homozygous diploid, competitive growth, high sensitivity, three or more relative fitness ratios below 0.92 PMID:12149442
- YMR007W: null, homozygous diploid, competitive growth, weak sensitivity, one relative fitness ratio below 0.92 PMID:12149442
- AIM32: overexpression, systematic mutation set, UV (80J/m2), exacerbates toxicity PMID:27693355
- MPH1: overexpression, systematic mutation set, UV (80J/m2), exacerbates toxicity PMID:27693355
- CDC12: overexpression, systematic mutation set, UV (80J/m2), exacerbates toxicity PMID:27693355
- MCD4: overexpression, systematic mutation set, UV (80J/m2), exacerbates toxicity PMID:27693355
- ERG3: null, systematic mutation set, UV irradiation (254 nm) PMID:15469827
- IES5: null, homozygous diploid, competitive growth, high sensitivity, three or more relative fitness ratios below 0.92 PMID:12149442
- RLF2: null, classical genetics PMID:9927445
- YNL296W: null, homozygous diploid, competitive growth, weak sensitivity, one relative fitness ratio below 0.92 PMID:12149442
- SMC5: conditional, classical genetics, semi-permissive temperature (30°C) PMID:15793567; conditional, classical genetics, UV-C (60J/m2) PMID:16452135
- NAM8: overexpression, systematic mutation set, UV (80J/m2), exacerbates toxicity PMID:27693355
- NPL3: null, systematic mutation set PMID:24240235
- KEX2: overexpression, systematic mutation set, UV (80J/m2), exacerbates toxicity PMID:27693355
- BIM1: null, homozygous diploid, competitive growth, UV irradiation (288 J/cm2) PMID:16738548; null, homozygous diploid, competitive growth, moderate sensitivity, two relative fitness ratios below 0.92 PMID:12149442; overexpression, systematic mutation set, UV (80J/m2), exacerbates toxicity PMID:27693355
- HIR1: null, homozygous diploid, competitive growth, weak sensitivity, one relative fitness ratio below 0.92 PMID:12149442
- ESL2: overexpression, systematic mutation set, UV (80J/m2), exacerbates toxicity PMID:27693355
- PRK1: overexpression, systematic mutation set, UV (80J/m2), exacerbates toxicity PMID:27693355
- MRPL6: null, homozygous diploid, competitive growth, weak sensitivity, one relative fitness ratio below 0.92 PMID:12149442
- PAL1: overexpression, systematic mutation set, UV (80J/m2), exacerbates toxicity PMID:27693355
- APN1: null, homozygous diploid, competitive growth, high sensitivity, three or more relative fitness ratios below 0.92 PMID:12149442
- CDC5: overexpression, systematic mutation set, UV (80J/m2), exacerbates toxicity PMID:27693355
- SHE9: overexpression, systematic mutation set, UV (80J/m2), exacerbates toxicity PMID:27693355
- RPL20A: null, homozygous diploid, systematic mutation set, UV irradiation (200 J/m2) PMID:12077312
- RAD24: null, classical genetics PMID:12912927; null, homozygous diploid, competitive growth, sensitive to both UVB and UVC irradiation PMID:11606770; null, homozygous diploid, systematic mutation set, UV irradiation (100 J/m2), moderate growth defect PMID:16729036
- HPR1 (Hpr1p): null, homozygous diploid, systematic mutation set, UV irradiation (100 J/m2), moderate growth defect PMID:16729036
- VPS20: null, homozygous diploid, competitive growth, UV irradiation (288 J/cm2) PMID:16738548
- UBC13: null, homozygous diploid, systematic mutation set, UV irradiation (100 J/m2), moderate growth defect PMID:16729036; null, classical genetics PMID:28596989
- SPC110 (Spc110p): overexpression, systematic mutation set, UV (80J/m2), exacerbates toxicity PMID:27693355
- AIM44: overexpression, systematic mutation set, UV (80J/m2), exacerbates toxicity PMID:27693355
- YPR096C: null, systematic mutation set, UV irradiation (254 nm) PMID:15469827
- LSB3: overexpression, systematic mutation set, UV (80J/m2), exacerbates toxicity PMID:27693355
- YHL005C: null, homozygous diploid, competitive growth, moderate sensitivity, two relative fitness ratios below 0.92 PMID:12149442
- DAT1 (Dat1p): overexpression, systematic mutation set, UV (80J/m2), exacerbates toxicity PMID:27693355
- CLA4: overexpression, systematic mutation set, UV (80J/m2), exacerbates toxicity PMID:27693355
- BNI4: overexpression, systematic mutation set, UV (80J/m2), exacerbates toxicity PMID:27693355
- YDJ1: null, classical genetics, UV irradiation (100J/m2), increased sensitivity to a UV radiation PMID:39652584
- TUB2 (beta-tubulin): overexpression, systematic mutation set, UV (80J/m2), exacerbates toxicity PMID:27693355
- CEX1 (COPI-interacting protein CEX1): overexpression, systematic mutation set, UV (80J/m2), exacerbates toxicity PMID:27693355
- RAD17: null, classical genetics PMID:9303323; null, classical genetics, sensitive PMID:368573; null, homozygous diploid, systematic mutation set, UV irradiation (200 J/m2) PMID:12077312; 4 more
- YBT1: null, homozygous diploid, competitive growth, UV irradiation (288 J/cm2) PMID:16738548
- POL30: unspecified, classical genetics, chronic low-dose UV light (CLUV); ncubated under continuous exposure to UV irradiation (254 nm) at a PMID:20713444; reduction of function, classical genetics PMID:26545110; reduction of function, classical genetics, YPD | UV (20J/m2) PMID:35338218; 3 more
- YBR099C: null, homozygous diploid, systematic mutation set, UV irradiation (200 J/m2) PMID:12077312; null, homozygous diploid, competitive growth, sensitive to both UVB and UVC irradiation PMID:11606770
- HTZ1: null, homozygous diploid, competitive growth, UV irradiation (288 J/cm2) PMID:16738548; null, classical genetics PMID:23925126
- AVT5: null, homozygous diploid, competitive growth, moderate sensitivity, two relative fitness ratios below 0.92 PMID:12149442
- PET309: null, homozygous diploid, competitive growth, weak sensitivity, one relative fitness ratio below 0.92 PMID:12149442
- CDC7: reduction of function, classical genetics PMID:6752657
- RRF1: null, homozygous diploid, competitive growth, weak sensitivity, one relative fitness ratio below 0.92 PMID:12149442
- UBA1: reduction of function, classical genetics, UV (100uJ/cm2) PMID:30054382
- AAG1: overexpression, systematic mutation set, UV (80J/m2), exacerbates toxicity PMID:27693355
- GAL4: overexpression, systematic mutation set, UV (80J/m2), exacerbates toxicity PMID:27693355
- CSI1: null, homozygous diploid, competitive growth, weak sensitivity, one relative fitness ratio below 0.92 PMID:12149442
- CAC2: null, classical genetics PMID:9927445
- SSL1: conditional, classical genetics PMID:1340463; reduction of function, classical genetics PMID:15837426
- RAD9: reduction of function, classical genetics PMID:80746; null, classical genetics, slightly sensitive PMID:368573; unspecified, classical genetics PMID:4606119; 8 more
- PLB2: null, homozygous diploid, competitive growth, moderate sensitivity, two relative fitness ratios below 0.92 PMID:12149442
- PRE9: null, classical genetics PMID:24359926
- SWI4: null, homozygous diploid, competitive growth, UV irradiation (288 J/cm2) PMID:16738548
- MRP20: null, homozygous diploid, competitive growth, weak sensitivity, one relative fitness ratio below 0.92 PMID:12149442
- TFB4 (TFIIH/NER complex subunit TFB4): reduction of function, classical genetics PMID:10506223
- RFC2: conditional, classical genetics, permissive temperature (25°C) PMID:9671499; reduction of function, classical genetics, 100 J/m2 PMID:11549622
- KAP95: overexpression, systematic mutation set, UV (80J/m2), exacerbates toxicity PMID:27693355
- YCK3: overexpression, systematic mutation set, UV (80J/m2), exacerbates toxicity PMID:27693355
- PSY2: null, homozygous diploid, competitive growth, moderate sensitivity, two relative fitness ratios below 0.92 PMID:12149442
- MGA1: overexpression, systematic mutation set, UV (80J/m2), exacerbates toxicity PMID:27693355
- MRPL3: null, homozygous diploid, systematic mutation set, UV irradiation (100 J/m2), moderate growth defect PMID:16729036
- MLF3: overexpression, systematic mutation set, UV (80J/m2), exacerbates toxicity PMID:27693355
- FRE2: overexpression, systematic mutation set, UV (80J/m2), exacerbates toxicity PMID:27693355
- CHA1: overexpression, systematic mutation set, UV (80J/m2), exacerbates toxicity PMID:27693355
- YPC1: overexpression, systematic mutation set, UV (80J/m2), exacerbates toxicity PMID:27693355
- FMS1: null, homozygous diploid, competitive growth, moderate sensitivity, two relative fitness ratios below 0.92 PMID:12149442
- YAF9: null, classical genetics PMID:15485911; null, homozygous diploid, competitive growth, sensitive to both UVB and UVC irradiation PMID:11606770; null, homozygous diploid, systematic mutation set, UV irradiation (100 J/m2), moderate growth defect PMID:16729036
- PCL6: overexpression, systematic mutation set, UV (80J/m2), exacerbates toxicity PMID:27693355
- DIT1: overexpression, systematic mutation set, UV (80J/m2), exacerbates toxicity PMID:27693355
- MRM1: null, homozygous diploid, competitive growth, moderate sensitivity, two relative fitness ratios below 0.92 PMID:12149442
- CIK1: null, systematic mutation set, UV irradiation (254 nm) PMID:15469827; overexpression, systematic mutation set, UV (80J/m2), exacerbates toxicity PMID:27693355
- SPO23: overexpression, systematic mutation set, UV (80J/m2), exacerbates toxicity PMID:27693355
- ECM23: overexpression, systematic mutation set, UV (80J/m2), exacerbates toxicity PMID:27693355
- PIB1 (phosphatidylinositol-3-phosphate-binding ubiquitin-protein ligase): overexpression, systematic mutation set, UV (80J/m2), exacerbates toxicity PMID:27693355
- NUP60: null, homozygous diploid, competitive growth, UV irradiation (288 J/cm2) PMID:16738548; null, homozygous diploid, competitive growth, high sensitivity, three or more relative fitness ratios below 0.92 PMID:12149442
- CHZ1: null, homozygous diploid, competitive growth, weak sensitivity, one relative fitness ratio below 0.92 PMID:12149442
- ATP10: null, homozygous diploid, competitive growth, weak sensitivity, one relative fitness ratio below 0.92 PMID:12149442
- SWD1: null, homozygous diploid, competitive growth, moderate sensitivity, two relative fitness ratios below 0.92 PMID:12149442
- PGD1: overexpression, systematic mutation set, UV (80J/m2), exacerbates toxicity PMID:27693355
- RTF1: null, homozygous diploid, competitive growth, high sensitivity, three or more relative fitness ratios below 0.92 PMID:12149442
- YDL012C: overexpression, systematic mutation set, UV (80J/m2), exacerbates toxicity PMID:27693355
- SAP185: overexpression, systematic mutation set, UV (80J/m2), exacerbates toxicity PMID:27693355
- MATALPHA2: overexpression, systematic mutation set, UV (80J/m2), exacerbates toxicity PMID:27693355
- AFI1: overexpression, systematic mutation set, UV (80J/m2), exacerbates toxicity PMID:27693355
- PFU1: overexpression, systematic mutation set, UV (80J/m2), exacerbates toxicity PMID:27693355
- MSG5: overexpression, systematic mutation set, UV (80J/m2), exacerbates toxicity PMID:27693355
- LSG1: overexpression, systematic mutation set, UV (80J/m2), exacerbates toxicity PMID:27693355
- ADI1: null, homozygous diploid, competitive growth, weak sensitivity, one relative fitness ratio below 0.92 PMID:12149442
- SUT1 (Sut1p): overexpression, systematic mutation set, UV (80J/m2), exacerbates toxicity PMID:27693355
- MMT1: overexpression, systematic mutation set, UV (80J/m2), exacerbates toxicity PMID:27693355
- YCL007C: null, systematic mutation set, UV irradiation (254 nm) PMID:15469827
- MRPL22: null, homozygous diploid, competitive growth, moderate sensitivity, two relative fitness ratios below 0.92 PMID:12149442
- HOS1: overexpression, systematic mutation set, UV (80J/m2), exacerbates toxicity PMID:27693355
- ZUO1: null, classical genetics, UV irradiation (15J/m2), severe sensitivity after exposure to UV irradiation (254 nm) at a dose of approximately 15 J/m2; par PMID:32764578; null, classical genetics, UV irradiation, 10 mJ/cm2 (10mJ/cm2), severe growth defect after exposure to UV irradiation (254 nm) at a dose of approximately 10 mJ/cm2 PMID:41182900
- SSD1: overexpression, systematic mutation set, UV (80J/m2), exacerbates toxicity PMID:27693355
- KIN3: null, classical genetics, UVC (50J/m2) PMID:21577056
- ERV25: null, homozygous diploid, competitive growth, weak sensitivity, one relative fitness ratio below 0.92 PMID:12149442
- DRE2 (electron carrier DRE2): overexpression, systematic mutation set, UV (80J/m2), exacerbates toxicity PMID:27693355
- IOC4: null, homozygous diploid, competitive growth, weak sensitivity, one relative fitness ratio below 0.92 PMID:12149442
- RPL24A: null, homozygous diploid, competitive growth, UV irradiation (288 J/cm2) PMID:16738548
- FUN26: null, homozygous diploid, competitive growth, weak sensitivity, one relative fitness ratio below 0.92 PMID:12149442
- MRS4: overexpression, systematic mutation set, UV (80J/m2), exacerbates toxicity PMID:27693355
- PTK2: overexpression, systematic mutation set, UV (80J/m2), exacerbates toxicity PMID:27693355
- GPN3 (putative signal sequence-binding GTPase GPN3): conditional, classical genetics, UV irradiation (25 J/m2) | semi-permissive temperature (34°C PMID:23267056
- CDC31: conditional, classical genetics, UV irradiation (254 nm) | elevated temperature (37°C) PMID:18160718
- PSK1: null, homozygous diploid, competitive growth, weak sensitivity, one relative fitness ratio below 0.92 PMID:12149442

Phenotype: UV resistance: decreased
The level of resistance to ultraviolet radiation.
Child terms with annotated genes: UV resistance: decreased (trioxsalen) (9); UV resistance: decreased (methoxsalen) (1); UV resistance: decreased (radicicol) (1)
